HEPG2
Homo sapiens, Harmonizome dataset Roadmap Epigenomics Cell and Tissue Gene Expression Profiles

Human hepatocellular carcinoma, established from the tumor tissue of a 15-year-old argentine boy with hepatocellular carcinoma in 1975. (BRENDA Tissue and Enzyme Source Ontology, BTO_0000599)

Set type: cell type or tissue
Association: gene-cell type or tissue associations by differential expression of gene across cell types and tissues
Measurement: gene expression by RNA-seq

High expression (1115):
OXA1L, PHAF1, TM9SF4, TMEM181, WDR59, SLC26A6, PHKA2, VPS54, INSIG2, CNOT11, PRPSAP1, PDPK1, APOM, TMCC1, ELP1, SNORC, TMEM101, ASPSCR1, TRPC4AP, GMPR2, NEK3, SNX5, PLCXD1, ZDHHC4, KYAT1,
SSC4D, RAB42, PUS10, ETFB, SLC5A6, TBCK, MRGBP, CCDC183, PRKAB2, FAM156B, PIGU, DHRS2, ACSL4, UCKL1, FAM156A, C2orf42, RALGAPA1, POLR3E, CACNA2D4, METTL22, PREB, TMEM123, SCFD1, ERGIC3, AGFG2,
NOMO3, EIPR1, ATG9A, ZFAND2B, ALDH4A1, NOTUM, DDOST, NKD1, CPNE1, DQX1, FBXO31, RPN2, ARFGEF2, ACP6, TFB1M, EML4, TM9SF1, ARSB, STOML2, TMEM216, ZNF343, CUL7, NELFCD, SLC67A2, SLC13A3,
RAB2B, TF, SEC23A, COG7, CRLS1, GPC3, PSMB5, NOMO1, KIAA2013, SPAG4, RNF181, TTC21B, PFKFB4, LMAN2L, COG8, QSOX2, PPP6R2, PYCR1, STAU1, APMAP, NBR2, VWCE, SLC35D2, LPIN2, KANK1,
SYNJ2, MATN3, ASGR1, GK, OVOL2, AFMID, NUBPL, ACTR5, THOC5, ORMDL3, WDR45B, CLDN12, PABPC1L, SLC17A9, VPS25, IL17RB, LIN54, TMEM150A, ZFAND2A, GLT8D1, POLR1D, NEDD9, NOB1, MPV17L, CDS2,
EIF6, DHX35, MMD, VEGFA, HECTD1, CCNP, NEDD8, NCOA4, TXNDC11, TAB3, TTC31, ZHX2, DCAF11, RNF123, ROMO1, ABCB6, VKORC1, RNASE4, NRBP1, MBNL3, MISO1, ERV3-1, SLC35F5, CCDC93, GPAM,
SLC13A5, MERTK, PEX13, ACP1, ATP7B, FREM1, SESTD1, DNPEP, IRAK2, NDEL1, WDR27, EFNA1, ATRAID, ITIH3, EML6, ERRFI1, MPZ, QTGAL, AOC2, HYAL1, SERPINF2, MOGS, EHBP1, GPRC5C, A2M,
DDRGK1, RABEPK, CHST15, ACSF2, C5, ZCCHC2, ALB, AAR2, SLC16A3, EIF2B4, ENPP1, SEMA4G, C2orf68, MAN1A1, RNASET2, PDE4C, SCYL1, HLF, PPP4C, KLHDC2, TOX4, CPPED1, ERCC3, TEKT3, C2,
AHCY, PRSS53, ENTPD6, NAALADL1, SIAH2, SUPT4H1, CTDSPL, CYC1, METTL17, MAP4K3, GPT2, ZCCHC3, ABCC2, PCSK6, ITFG1, PLCB1, PIGF, PIGZ, ATG4B, SMYD5, TBC1D20, C4B, ATF4, TMEM230, SEC13,
TRAPPC6B, PECR, NCSTN, CPSF4L, STK25, C4A, PTTG1IP, PLOD2, NOMO2, HGFAC, VARS2, ZKSCAN1, LPAR6, NFAT5, SMYD2, PLIN2, TEX35, MLLT10, CYP21A2, SLC39A14, C14orf119, CKLF, HAL, GLUD1, FZD4,
HEATR3, GUCD1, RANBP3, TMEM177, PCYT2, COG3, TGFBR3, IDH3B, STK35, HK2, MGST2, SLC38A2, LRRC3, STK16, ANG, METAP1D, ACSL3, DNAJA3, NFS1, PHB1, SCML1, HNMT, ACADSB, HPD, UBFD1,
ZSWIM3, NPIPP1, LEAP2, SERPINC1, LGR5, MMP11, MST1, AMDHD1, BFAR, ZNRF3, UXS1, GTF3C5, TMED9, SLC35B2, ATRN, SERPINF1, UNC50, FMO5, NDUFA10, PSPH, ASAH2, NEU1, NARS2, CKLF-CMTM1, HEXIM2,
FOXK2, PCID2, SERINC3, CHDH, RPUSD4, VTN, SEBOX, DAD1, TMCO6, ATP2A1, ELP5, NAGPA, MAP3K15, GID8, STRN3, GLRX5, L3MBTL4, XYLB, ACAA1, HGD, IST1, TSG101, PSMB1, CFB, SUPT7L,
PLOD1, MIMS2, PKP4, CRLF1, TMEM39A, RHPN2, SPIRE2, TNFRSF10B, BAAT, HCAR1, BLTP3A, CEACAM1, GLUD2, TMEM198, TFR2, FTCD, TBC1D8, GMDS, PSMA6, SLC39A7, AP1G2, EMC9, RABGGTA, SFT2D1, PIPOX,
BRMS1L, A1BG, MCFD2, POLR3D, C3, PCK2, NPC1, SLC35H1, AXIN2, SULT1A2, ADGRG6, GLB1, AJUBA, ABT1, ZNF385C, ASXL2, CHD1L, ABCB4, BCL2L1, PHB2, GORASP2, ZNF117, ZNF799, TUSC2, EFCAB12,
POLR2C, PPP2R3C, FGGY, SKIC2, RMND1, PIGL, RHBDL1, ABCA1, STXBP4, WRNIP1, DCTN5, GPER1, C1orf220, PRH1, PIH1D1, TMEM106A, DHX16, TSPEAR-AS2, ACOT1, TRIM27, NSMF, GTF2H4, TMEM135, CLSTN3, RWDD2A,
ACOX1, ANKZF1, SLC10A5, WNK4, ZNF133, TMPRSS9, FRRS1, RNF25, SEC31A, NBR1, DIDO1, COCH, ACOX2, PPIL3, NAT9, SLC43A1, GGCX, SLC47A1, SHMT2, NGDN, ETV4, USP40, DMGDH, SUPT3H, STK36,
CRYZ, METTL23, AMT, L3MBTL1, EMC8, SPATA25, RBBP9, AQP11, ZNF563, S100P, GEMIN2, TTC38, CAPN10, PRMT5, AGMAT, AUP1, GLRX, TSLIG2, PLEKHA1, TMEM186, MTG1, CPE, REV1, FKBP1B, FBXO17,
TXNDC12, TNFRSF10D, IFNGR2, NPRL2, MED23, CES3, GPR157, USP18, MKS1, TMPRSS3, GTF3C2, QARS, ERMP1, ING5, PDF, ZSCAN5C, CTDSP1, SLCO4A1, TPD52L2, SEPHS2, DDX19A, ASRGL1, MST1L, ACAD11, SCN9A,
INTS4, ZNF581, GAS2, SLC23A2, NPM2, DNTTIP1, ARFGAP1, ZNF684, GGT1, UQCRC2, GBA2, PRDX3, ABCC6, SLC11A2, RTKN, TBP, TM4SF1, C14orf93, PFKFB1, USP13, UPK1A, CES1, ALDH18A1, METTL3, ZSWIM5,
POR, SLC9B2, ZMYND8, COL27A1, ASB3, TMEM256, BCL2L2-PABPN1, NHEJ1, DCDC2, SERGEF, GTF3C3, EHHADH, UQCC1, AGBL5, AKR1C1, KCNMB3, SPTSSA, CEMIP, ICAM1, ASAH2B, PTRHD1, LRG1, ENTPD5, PDIA6, ZFYVE19,
TMEM18, LRRC75B, DEF8, SEC24A, UGDH, SPHK1, MMS19, PABPN1, WWC2, CXCL16, PLLP, SLC31A1, COPS7B, UBIAD1, UTRN, FGFR4, SYS1, FANCA, ST6GAL1, ZNF514, SLC23A3, LOXL4, TRAP1, DCP1B, BEND7,
DTD2, NAPB, MIA2, TMEM74B, FOXD4L1, DARS1, CFAP206, SEMA4F, ARSG, LYRM4, NEDD4L, AIFM2, ERO1A, SIRT4, NEK8, CCDC163, INTS2, COLGALT1, NIPSNAP1, SLC25A33, NANP, CEP76, PTPRM, SS18L1, NINL,
SLC19A2, ANXA9, CDR2, SHPK, P4HA1, SLC2A14, GALM, E2F6, PRORP, APOA1, ZNF77, ERLEC1, ADGRF3, CIDEB, RPP40, TVP23C-CDRT4, LGALS8, QRICH2, BTD, HPX, DUS2, AIFM3, SNTB1, GALK1, SHROOM1,
HDAC3, GPR35, SLC29A3, PNPO, TTLL4, TGIF2, SPTLC3, SERPINI1, KIAA0319L, CDC34, GRB7, SDC2, CGREF1, C17orf100, EIF2AK1, CDRT4, PMM1, PPM1H, MLX, DHODH, FILIP1L, SLC2A9, MKKS, TXNDC5, NOP9,
USP31, COASY, NEURL2, FBXO9, SMARCA1, AAMP, NTHL1, ARHGAP18, CIAO1, TRMT11, ERGIC1, GPLD1, CCNL2, QPCTL, COMMD1, PTCD3, ASL, PDXP, MC1R, CYP27A1, TMEM69, NUDT7, KAT2A, EXOSC4, BTN2A1,
STT3A, MAD2L1BP, CSTF1, RAPGEF5, NGEF, C9orf163, POLR1H, NT5C3B, ROCK2, THAP11, SUSD1, HDAC6, KLC4, SHBG, ATP6AP1L, GLYCTK, PUM1, SLC10A7, GMPPA, EPB41L5, C1GALT1, NRL, ITPR2, TRPV1, COG4,
EPOP, RANBP10, TKFC, ERBB3, SNRPB, FBXL4, C8G, MBTPS1, TMEM141, NPC1L1, TNFRSF10C, IL1RAP, EEF1E1, HELZ, MFSD8, APLP2, AKR1C3, ZNF408, PDIA5, PNCK, MTX1, OBSL1, RBCK1, ADAM20, SPOUT1,
CNBD2, UQCRC1, UQCC6, NOXRED1, LOX, XBP1, DNAAF9, FAXDC2, C4orf36, ATG13, CNIH1, EDA, PARP3, EPS8L2, CDK19, TMUB2, SULT1A1, MTA3, CIAO2B, KHK, PMPCA, ARFGAP3, SLC22A1, MTNAP1, CARD10,
CTSH, TAS2R5, APOL1, MTMR4, PAX8, PRH2, NUBP1, CHKA, VMP1, KAT8, TMED6, FNDC3B, MAP7D2, P3H4, FNTB, NR1H3, ZNF792, EARS2, GDPD3, FASTKD4, OCRL, SLC4A11, GTPBP2, NFATC3, RAB5IF,
NHERF1, TMED1, CPVL, HEXA, UBAC2, SH3BP4, GRTP1, CLIC1, AGPS, TRIB3, ATXN1, APOE, PLPP6, IKBKG, DCXR, SMARCD2, SLC26A1, SIRT5, SEC23B, HDAC11, MALT1, TSTD2, TFPI, ZSCAN5A, ACOT8,
LRRC20, WDFY2, WRAP73, OXSM, PACSIN2, FXYD2, HAUS4, BNIP3, PHKB, HOMEZ, SLC35E3, SYNE4, MFSD11, ZNF252P-AS1, FAM8A1, CDC14B, WDR12, ATF2, DGUOK, HDAC5, FMNL2, AGAP4, HEATR5A, SERPINE1, PGK1,
EEFSEC, TLE6, MIPOL1, SMIM3, SLC27A5, SLC25A41, KHNYN, GGTLC2, EPDR1, TIAL1, HSD17B7, CLN8, ZNRF1, PTPRN2, COG6, LRP5, EDEM2, PCED1A, HS3ST3B1, SLC41A3, ALG1, MTRF1, SOS1, PRKAB1, SDR39U1,
PDXDC1, MYO7A, TPI1, STARD3, SF3B1, LRRC8E, TIA1, MPI, SLC39A4, NCKIPSD, CTSB, CENPBD1P, PLEKHB1, AEN, ZNF599, DELE1, LRRC61, C12orf76, PCTP, MDP1, GLG1, P2RY4, SARDH, DGAT2, TJP2,
ERLIN1, MTTP, ATP6V1B1, RPP38-DT, ERCC8, METTL21A, CPOX, HYAL3, ITGA2, CEP43, OSMR, RFFL, ABCB1, OAF, FANCL, EIF3C, AFDN, TWF2, AUH, BSDC1, FAM182B, YIPF3, AOC3, CRELD1, BPHL,
TLCD3A, MSRB1, CASP10, PIGV, ANKRD16, NECAB3, PCYOX1, GDF15, GRHL1, OGFOD3, SORL1, DECR2, AGAP5, SLC16A6, PLSCR4, FAM13A, GFI1, DNAH17, NEDD8-MDP1, TRAPPC4, ACY1, HHIPL2, VPS37A, DUSP16, GGA1,
P3H1, RNF43, ARHGEF16, DCAF4, NEK10, SELENOP, ASXL1, TMEM214, MBIP, ZNF614, ARHGEF40, MTMR12, DYNLT2, PHF10, ATXN1L, STK39, SLC7A9, AGBL2, CDHR2, FBXO25, PSMA7, FBXW10, ARHGEF10L, NPHP3, NFRKB,
RETREG2, NPLOC4, NARF, EBPL, SBF2, RACK1, HDAC1, HINT1, ZNF2, FGFR3, TRAPPC12, TNFRSF19, PCCB, NR2C1, GGT7, CDK5RAP1, GJC2, TAF9, WDCP, CHN2, TESK2, PMM2, ATAD2, CEP250, RBFA,
FKBP10, APOL2, AIG1, PTPRA, GRAMD1A, ANAPC1, PANK2, RFNG, NUP85, WDR33, IMP4, DNAJC12, USP41P, SFXN5, CIMIP2B, AGFG1, CHID1, TMEM258, MPST, ACOT2, RUNDC1, SMG8, RSPRY1, ANGEL1, PAQR7,
COL9A3, ARG2, FASTKD5, PLXNB1, PEG10, TJAP1, PDK1, ADSL, PEX12, EXOC7, DEPP1, ELL2, RXRB, SOCS7, PGM3, TM2D1, FBXO43, HSD3B7, MSI2, TTC27, SLC12A4, SEPTIN7P9, LAP3, TBC1D4, LYSET,
SF3B5, PLD1, ADSS1, TANK, BKGD, ZNF503-AS2, AGBL3, PTRH2, DLX4, PAQR8, CD46, ANKAR, POLE4, MMP15, CHRNB1, CDIPT, PDE8A, PHLPP2, SCARB1, TMED4, COPA, QDPR, TGOLN2, H3C6, HYAL2,
SLC5A11, ATE1, MKRN2, USP35, IL13RA1, SLC25A15, RALY, TFRC, C20orf96, LRCH3, SRC, RASGRF2, GDPD5, DDX39B, CLHC1, UGGT1, TSC1, ANKRA2, ESPN, EPCIP-AS1, MAPK14, KLHL17, VWA7, PPT2, AGAP1,
PHF8, NFE2L2, ZMYND15, HS2ST1, NUDT13, PDXK, MAN1B1, ORMDL1, ZCCHC4, ID2, NEK6, ADIPOR2, CASD1, TM2D3, TUBG2, MANEAL, YIPF6, PGPEP1, HMGCL, CCDC17, SPATA24, KDM7A, ZNF12, GPR179, ZNF443,
NTAN1, COL9A2, NIF3L1, PPARG, FN1, NCOA6, SHB, ARLN, SORD, SUPT20H, CNPY2, AARS1, TRPC1, FUCA2, RNF149, MGAT4A, POFUT1, TAS2R4, CTH, SLC7A6, PGS1, DIP2A, GATB, LCAT, MSX1,
PLD2, ACBD4, PTPDC1, PRPF6, SYN3, PSMB6, ALG2, KHDC4, RAB17, ERAL1, NMB, ABHD4, CTHRC1, TCFL5, PAN2

Low expression (1042):
BEX4 ZNF302 CDC42EP3 ADCY3 RASA3 IFT43 CHIC1 MINDY4 PEX11G RBM23 TP53I11 ZSCAN18 CEP15 NSD1 SNHG15 GABPB2 ATL3 ITPKB CD81 SNX19 PRKX CCDC71L B3GNT5 INSIG1 ELK1
HENMT1 MSN EMC10 PARP6 SLCO3A1 LDHB SRI PEX7 IRF7 VIM VPS35L FAR1 GPR180 SSBP2 EID1 RTL6 SLC35A4 INTS6L JHY TMCC3 P4HTM MARVELD1 SH3BP5 AUTS2 TMOD2
GALNT7 CDK10 GALC NAV1 ZNF418 ZNF239 CELF2 IRS2 TYW2 ECHDC3 KCTD12 APBB3 AKT3 MRC2 ULK2 ZNF354C MUC1 NOTCH1 CHST11 ZNF35 BASP1 AMIGO2 CSTF2T GSTP1 ITGA5
MBOAT2 TMSB4X ZNF726 ZNF22-AS1 RAB34 FHOD3 PFKM TRIP6 MBOAT1 PAPLN RIMKLB DHX29 ZNF287 TRPS1 LIPE IFI16 GNB4 SLC45A4 OGFRL1 BAG5 BUD31 FAM149A TEX30 MAP1LC3A CYP46A1
UST PRDM2 SLFN11 RGS16 S1PR3 PRUNE2 ABRACL TRERF1 SKP1 DDX60 TNIK PBX1 HECA ZNF586 RUNX2 ZNF502 ZNF75A FEZ1 HMGN2 GMPR CDKN1C GLT8D2 TFCP2 NFATC1 FUZ
ZNF22 CAMK1D HIVEP3 PKIA SFMBT2 CD47 HPF1 HNRNPUL2 BCAT2 IFT57 KLF8 ZNF470 PARVB NR4A2 HK1 LDB3 ANXA1 MEF2C CD82 MAP7 EPB41L4A PRKAG2 MAP7D1 ZNF618 ARPC4
MTA2 SYNCRIP WIPF1 GLIPR2 EPHB6 CALHM2 BACH2 FXYD5 AATF RAB31 DYRK1B PROM2 CDYL2 SELENOH SLFN13 BCL2 ZNF462 ZNF681 ZNF717 CYP2R1 NLRP2 LBH AZIN1 FHL1 DOCK2
KBTBD11 MAP1A CHD3 CALM1 POGK CACYBP CXCL3 UTP3 UBE2A SENP2 PURB SMIM15 PDAP1 FMNL3 MDGA1 TSC22D2 SLC44A2 OSBPL5 PTX3 ARL15 BROX B3GALT4 TLR5 TAF15 EFNA5
ELOF1 ZNF197 MGLL LLPH GPM6B PHETA2 PDP1 BPGM CACHD1 CD44 C1orf21 SLFN12 VDAC2 DOCK11 SOCS2 CPLANE2 POMZP3 NPL MID2 EIF4E3 HDAC9 CCND3 BRD9 H2BC12 TSHZ3
LYRM9 PFKP CAPS2 PXDN SPART CHMP2B REX1BD SLC4A8 LTBP4 C1orf216 CBX6 MCF2L2 ALS2CL KHDRBS1 DNAJC14 RNF32 CAND2 HPSE OXCT1 NEBL SMARCA5 LSM1 KLHL29 ST8SIA1 ARHGEF10
SMARCD3 GPR68 NAPRT PRDM1 CEP89 PHACTR1 ITM2A SLC35E4 IFT38 AMOTL1 RBMS3 TSPO PLAA FOXJ2 SLC1A1 GOLM1 DNAH11 RNF212 COL5A1 DNAJA4 EMD SH3BGRL OBSCN-AS1 MAML3 SH3BGRL3
IQSEC2 IFT27 CTSZ PPP2R3A C6orf47 ZNF326 SLC9A1 LRRK2 ATF7IP TTC1 ARHGAP31 OSBPL1A ZNF671 TSR2 CTBP2 ZNF785 MDFIC SETD7 MLLT11 ZNF320 RAB5A DLL1 GAS6 WDR7 TSC22D3
ELOVL4 AFF3 BIN1 SIPA1L2 VAMP4 TAGLN2 YLPM1 ZC3H4 PPDPF LYN FRG1 NHS DYNC1I1 FRMD4A TANC2 WBP11 FGF2 UBE2Q1 DIABLO JMJD8 ARMCX4 ADGRB2 ZNF506 UBTF TRIM6
RFTN1 ARPC3 CAPZB TCEAL3 TMEM109 PLPP2 UBLCP1 TRIB2 PLEKHG1 PTPRE CRMP1 DYNLT2B PTGES3 VCF2 CTR9 PCDH9 FAM124A PPP1R3B CCN3 MTMR6 NNAT FAM171B FAM221A MAPRE3 BACE2
NEGR1 SEL1L3 NUMBL RBM17 IQCE MSL2 C1ORF134 AKAP13 CDC42SE1 WDR44 FOXO6 RTL5 MTPN DOCK9 CDK9 SH3RF3 CFAP20DC PLGRKT SF3A1 PTMA APH1B P2RY1 HMGN5 SLC7A8 MAP3K12
WNT5B TSR1 PAFAH1B1 RSRC1 FLT4 ARHGAP23 CERT1 ELAC1 P3H2 DYNC1LI1 DMC1 CYBRD1 NFASC PABIR2 LRRC57 EHD3 IMPACT NDFIP1 PPP1R18 SELENOW ZP3 SURF2 SATB1 MRTFA PRR5L
NID2 RPP25 ZNF880 EXOC3 TTC19 CPM SEM1 LIAT1 SLC71A2 CACNB3 FZD8 CCNK RNF32-DT CYRIA RHOA GMEB1 ZNF385A OBSCN SRRT PABIR1 NOP14 DPP7 RIBC1 PAK1 ZNF229
CTSO CNRIP1 HLA-DPA1 MINDY3 PDE5A PML SESN3 PRPF19 TTF1 PMEPA1 TMEM86A PAPSS2 IPO8 SEPTIN5 ZNF595 EPB41L3 HNRNPM SCLT1 C9orf78 SMG6 FAF1 ARL10 LSM3 HNRNPA2B1 MOB3B
ARL4C BTG1 GYPC GRIP1 PDZD2 ARHGEF6 ICA1 ZFP36L1 ZFP3 ACKR3 ATP6V1H FAM50B AQP1 ARHGEF9 UBQLN2 LYSMD2 ARMC10 SPEG SLK POLR3H FIP1L1 ADPRH CYB561 SPG21 PRPF18
CTSF BMPER PLCB2 MCUB UROS CDKL2 THBD METRNL IER2 CRISPLD1 ATG3 GPRASP2 USP14 CAPN2 PLCL1 SPTB PARP8 HSPH1 DGKH H3-3A SYNPO2 PPP3CA DNAJB5 TC2N ACCS
ENTREP2 ADGRG2 PJA1 SNX18 ANAPC15 CNOT3 MN1 ZNF639 HSPA2 PRPF31 GJA1 ZC3H13 CHMP2A MAMLD1 RET DGCR6 PREX1 THAP5 ZNF568 GNAO1 SAMD12 RELCH MMRN2 PXN APBA1
IRAK3 ARL6IP5 LAMA4 SMARCC2 PALLD RMI1 SLC30A4 SRA1 ITGA3 CFAP36 ZFP91 EIF1AX DSTN GTF2F1 ARAP3 EML5 YBX1 AKR1E2 NSRP1 SIGIRR COTL1 ATG10 BMPR1B GNAI2 PCNX2
GALNT12 RECQL PPP3CB MIA AAGAB BAHD1 SMNDC1 ZEB2 GDF11 FYTTD1 DPYSL3 ANP32B RTL8B EID2 DCHS1 RNF115 MAGEH1 TMA7 ZYX SF1 SF3A2 ADAM23 ROCK1 ORC5 TAF3
BOC F8A2 TRIOBP C2orf81 TRAPPC1 JAM3 AGPAT4 GP1BB YWHAZ MAMDC2 FAM204A CEP85L PPP3R1 ANKRD44 TRANK1 TDRD3 GTF2A2 EDNRB SLC37A1 MFSD2A TRAFD1 SF3B4 DOK1 ING2 CACNA2D2
UBE3A SLC39A8 GNPDA1 HNRNPH2 PRCC MAGOHB HTATSF1 GTF3A NCOR2 HAPLN3 UBE2E2 VPS26A CA11 ME3 IFI27L2 ETS1 AHDC1 HDAC7 PRAF2 EIF5B GATAD2B TRIM6-TRIM34 HSPA4 RNASEH2B MPRIP
DSEL ABCG1 UCHL1 PBRM1 MSRA SMIM19 BEX2 KCNAB1 HDX NAPSA BCL9L PTGES SCAF1 TTLL7 SNUPN PBX3 GNG12 CYTH3 ZNHIT2 DNAJB6 CHD4 TRIM34 CAV1 ZNF212 EFCAB14
EXOC1 LARS1 PNMA1 MAP2K5 PIBF1 C1orf54 RNASEL DNTTIP2 WASHC5 SYNGAP1 MOXD1 HNRNPUL1 SELENON EGLN2 CHST1 EMP3 ARL8B HMGB1 DUT MNT RAB14 FBXL5 EFNB2 LDLRAD3 MAP2
HNRNPU ZNF180 PRKACB C7orf25 RARG TMCC2 NAP1L3 CXCL1 WNT9A ADCY5 SZRD1 ACOT4 PARM1 KIFAP3 CYP1B1 C14orf132 SPEN TCF7L1 TMEM164 VPS37B SYAP1 SMARCE1 WLS ZSWIM6 SHOC2
MKRN1 RAB21 HHIPL1 SYNPO ENTREP1 STXBP1 CDK14 STX12 MEF2D CXCL2 RNF167 TFE3 CCDC9 DAAM2 PRR12 SLC24A3 F8A3 BCAP29 PRKAR2B BMS1 CMSS1 MATN2 CUEDC2 HNRNPH3 RNF14
NVL MRFAP1 OCIAD1 RGS2 LARP7 SFPQ TIPRL GPR137B SART1 FBLN2 MICOS10 ACO2 SLC48A1 SYCE1L RAB9A PIK3R3 GALNT5 TLE4 ZNF665 BCAN PLA2G4A UBXN1 SVEP1 PLXDC1 NDN
GPR137 OGDH DENND2A PPP2R5E OSBPL6 RETREG1 PAK2 ATP6V1D MAFB ARHGAP4 GALNT11 ETV1 TMEM121B PIANP HDHD2 FTH1 ME2 AKIRIN2 API5 HECW2 CAV2 ALDH9A1 CWF19L2 RAB9B VEPH1
SEMA5A NUCLEOLIN TP53BP2 ARHGDIA LENG1 NR1H2 KLHL26 BMERB1 ZNF467 ADRB2 TCEAL4 TEK SMARCA4 ITGA11 PTP4A2 EIF3F ALKBH4 FNBP1 ZNF354A CFL1 SAFB HEPH ZRSR2 SFR1 MTCL3
MIER1 APBB1 BRMS1 MAP1S RMC1 BCL10 MED25 TMSB10 RRAGC COL1A1 ATP2A3 PCNP DKK3 SHROOM3 POU6F1 ARL8A WWC3 NRGN EGR3 SLC1A3 PBX4 CSK PPIL4 SSU72 SAFB2
ADD1 ELK3 MEPCE SLTM IFT74 VPS4A TIPIN ANKRD6 RSAD2 HEBP1 GTF3C6 KMT2E STK17B CDC50A CCDC136 SLC16A2 CTAGE8 COL4A2 IDS PEX14 SLC35C1 SDCBP WDTC1 KCNN3 KDM4A
ZC3H18 NPRL3 SOX7 LOXL1 MUC12 EP400 KCNK6 FERRY3 OSGIN2 SAMD14 TNK2 PAOX ZNF324 PER1 ZNF415 ZFP36 ANKDD1A ZFHX4 POMP C12orf43 TPM2 RBM14 RABEP1 ATP6V0C PDCL
FAM89A SLC66A3 PRSS23 CALCRL TSLIG3B BAG3 ITGB8 EXPH5 TMX3 ZBTB45 COL1A2 KPNA1 TOP1 DACT1 VASH1 DNAJB4 YWHAH RNF11 EPHB3 SET COA8 SRPK2 DGKZ MTMR9 RIOK1
EPHB2 SLC9A6 GRAMD1B WIPF2 MAF NHLRC1 GADD45G PIP5K1C PLEC FMO4 NOC4L SKI PPP2R2A COL5A3 DIAPH1 SLC29A2 EMB PITRM1 RAP1A ATP2B4 BANF1 YWHAB KLHL3 SSBP1 ANKRD33B
CDK2AP2 PHOSPHO1 SLFN5 GNB2 RAB2A F8A1 RNF10 SLAIN2 ANKS1B ZBTB24 PIAS3 TCEAL8 RASGRP1 SMS CMAS EVI5L PGGT1B AEBP1 KLHL35 SAP18 GABBR1 TRIM62 SCNM1 EHD2 PINX1
ANKRD20A1 NAA50 CGAS TREX1 PNMA2 ZC3H10 PHAX PLCB4 CUX1 CCDC112 CDC42 CLDN7 MYOZ1 PLCG2 PEA15 CBX3 PSENEN MYO5A HERC5 SH3GLB1 UPF2 ZNFX1 ZNF862 MOB1B CHERP
EIF2B1 NOTCH2 GLYR1 GATAD2A RFX1 PARN BACC1 JAG2 AP4M1 NUDCD3 FANCF SEPTIN7 ARPC5 SRSF4 GRIK5 STON1 SAP25 FBN2 ZNF793 PAGR1 EPSTI1 FSTL1 SETD1B HNRNPA3 CCDC90B
MLXIP EIF3A NSMAF ZSWIM9 RAB6B PLP2 GPR153 UCP2 RBM43 DSE GPR161 PDZD4 DNAAF11 NEXN GCC1 FAM111A RLIG1 ABCB8 ANKRD13C TXNL1 TCN2 PWWP2A TGFB2 TENM4 SNW1
DCK ANP32E FAM131B MTMR8 SLC41A1 BICRA UBE2R2 STOX2 RHOQ NTPCR DYNC2H1 ZNF827 NUCKS1 PRKACA NHP2 SSC5D ALDH1A3
